Factor: SS18 (SS18 subunit of BAF chromatin remodeling complex) (part 3 of 7)
Species: Homo sapiens
Database: GTRD 20.06
Method: at least one ChIP-seq meta-cluster of the factor in the promoter, -1000 to +100 bp from the transcription start site

Bound genes, continued:
ENSG00000226954, ENSG00000226964, ENSG00000226965, ENSG00000227008, ENSG00000227014, ENSG00000227028, ENSG00000227036, ENSG00000227038, ENSG00000227078, ENSG00000227110, ENSG00000227141, ENSG00000227160, ENSG00000227163, ENSG00000227175, ENSG00000227179, ENSG00000227195, ENSG00000227227, ENSG00000227245, ENSG00000227248, ENSG00000227262, ENSG00000227300, ENSG00000227397, ENSG00000227398, ENSG00000227406, ENSG00000227436,
ENSG00000227438, ENSG00000227482, ENSG00000227492, ENSG00000227508, ENSG00000227540, ENSG00000227589, ENSG00000227634, ENSG00000227702, ENSG00000227773, ENSG00000227775, ENSG00000227790, ENSG00000227799, ENSG00000227803, ENSG00000227835, ENSG00000227910, ENSG00000227925, ENSG00000227938, ENSG00000227946, ENSG00000227959, ENSG00000228015, ENSG00000228027, ENSG00000228043, ENSG00000228141, ENSG00000228144, ENSG00000228169,
ENSG00000228175, ENSG00000228201, ENSG00000228236, ENSG00000228242, ENSG00000228265, ENSG00000228274, ENSG00000228288, ENSG00000228289, ENSG00000228293, ENSG00000228318, ENSG00000228322, ENSG00000228323, ENSG00000228327, ENSG00000228328, ENSG00000228350, ENSG00000228393, ENSG00000228404, ENSG00000228420, ENSG00000228426, ENSG00000228430, ENSG00000228432, ENSG00000228485, ENSG00000228512, ENSG00000228522, ENSG00000228536,
ENSG00000228616, ENSG00000228624, ENSG00000228643, ENSG00000228667, ENSG00000228681, ENSG00000228709, ENSG00000228737, ENSG00000228750, ENSG00000228782, ENSG00000228791, ENSG00000228801, ENSG00000228814, ENSG00000228839, ENSG00000228917, ENSG00000228933, ENSG00000228956, ENSG00000228958, ENSG00000229052, ENSG00000229068, ENSG00000229106, ENSG00000229140, ENSG00000229204, ENSG00000229273, ENSG00000229282, ENSG00000229291,
ENSG00000229324, ENSG00000229334, ENSG00000229345, ENSG00000229386, ENSG00000229388, ENSG00000229400, ENSG00000229407, ENSG00000229498, ENSG00000229539, ENSG00000229559, ENSG00000229582, ENSG00000229585, ENSG00000229609, ENSG00000229647, ENSG00000229652, ENSG00000229666, ENSG00000229693, ENSG00000229715, ENSG00000229751, ENSG00000229766, ENSG00000229815, ENSG00000229816, ENSG00000229862, ENSG00000229921, ENSG00000229922,
ENSG00000229931, ENSG00000229947, ENSG00000229970, ENSG00000229989, ENSG00000230021, ENSG00000230024, ENSG00000230084, ENSG00000230091, ENSG00000230098, ENSG00000230121, ENSG00000230124, ENSG00000230140, ENSG00000230157, ENSG00000230183, ENSG00000230185, ENSG00000230300, ENSG00000230309, ENSG00000230337, ENSG00000230385, ENSG00000230438, ENSG00000230457, ENSG00000230481, ENSG00000230500, ENSG00000230530, ENSG00000230555,
ENSG00000230570, ENSG00000230603, ENSG00000230612, ENSG00000230621, ENSG00000230630, ENSG00000230641, ENSG00000230647, ENSG00000230658, ENSG00000230695, ENSG00000230710, ENSG00000230731, ENSG00000230739, ENSG00000230821, ENSG00000230832, ENSG00000230866, ENSG00000230910, ENSG00000230918, ENSG00000230955, ENSG00000231154, ENSG00000231160, ENSG00000231169, ENSG00000231170, ENSG00000231188, ENSG00000231210, ENSG00000231222,
ENSG00000231304, ENSG00000231369, ENSG00000231441, ENSG00000231471, ENSG00000231529, ENSG00000231536, ENSG00000231547, ENSG00000231566, ENSG00000231584, ENSG00000231648, ENSG00000231744, ENSG00000231747, ENSG00000231764, ENSG00000231770, ENSG00000231808, ENSG00000231856, ENSG00000231878, ENSG00000231881, ENSG00000231909, ENSG00000231916, ENSG00000231920, ENSG00000231961, ENSG00000231991, ENSG00000232022, ENSG00000232046,
ENSG00000232057, ENSG00000232065, ENSG00000232098, ENSG00000232104, ENSG00000232115, ENSG00000232117, ENSG00000232144, ENSG00000232202, ENSG00000232212, ENSG00000232298, ENSG00000232342, ENSG00000232352, ENSG00000232412, ENSG00000232422, ENSG00000232455, ENSG00000232474, ENSG00000232504, ENSG00000232546, ENSG00000232675, ENSG00000232698, ENSG00000232725, ENSG00000232734, ENSG00000232739, ENSG00000232788, ENSG00000232789,
ENSG00000232807, ENSG00000232809, ENSG00000232848, ENSG00000232855, ENSG00000232874, ENSG00000232909, ENSG00000232912, ENSG00000232915, ENSG00000232983, ENSG00000233033, ENSG00000233058, ENSG00000233098, ENSG00000233109, ENSG00000233117, ENSG00000233143, ENSG00000233170, ENSG00000233203, ENSG00000233225, ENSG00000233246, ENSG00000233275, ENSG00000233327, ENSG00000233387, ENSG00000233396, ENSG00000233435, ENSG00000233457,
ENSG00000233491, ENSG00000233509, ENSG00000233531, ENSG00000233547, ENSG00000233581, ENSG00000233613, ENSG00000233639, ENSG00000233664, ENSG00000233665, ENSG00000233684, ENSG00000233723, ENSG00000233766, ENSG00000233797, ENSG00000233806, ENSG00000233825, ENSG00000233830, ENSG00000233858, ENSG00000233860, ENSG00000233868, ENSG00000233871, ENSG00000233885, ENSG00000233933, ENSG00000233937, ENSG00000233975, ENSG00000234076,
ENSG00000234174, ENSG00000234193, ENSG00000234233, ENSG00000234261, ENSG00000234282, ENSG00000234336, ENSG00000234350, ENSG00000234494, ENSG00000234502, ENSG00000234509, ENSG00000234569, ENSG00000234571, ENSG00000234614, ENSG00000234678, ENSG00000234685, ENSG00000234688, ENSG00000234689, ENSG00000234690, ENSG00000234695, ENSG00000234699, ENSG00000234775, ENSG00000234784, ENSG00000234789, ENSG00000234811, ENSG00000234814,
ENSG00000234816, ENSG00000234927, ENSG00000234967, ENSG00000235010, ENSG00000235013, ENSG00000235021, ENSG00000235035, ENSG00000235045, ENSG00000235058, ENSG00000235083, ENSG00000235121, ENSG00000235151, ENSG00000235159, ENSG00000235200, ENSG00000235214, ENSG00000235237, ENSG00000235243, ENSG00000235262, ENSG00000235280, ENSG00000235354, ENSG00000235357, ENSG00000235361, ENSG00000235408, ENSG00000235420, ENSG00000235432,
ENSG00000235497, ENSG00000235501, ENSG00000235549, ENSG00000235636, ENSG00000235645, ENSG00000235647, ENSG00000235679, ENSG00000235785, ENSG00000235790, ENSG00000235848, ENSG00000235910, ENSG00000235911, ENSG00000235924, ENSG00000235944, ENSG00000235959, ENSG00000236021, ENSG00000236056, ENSG00000236068, ENSG00000236094, ENSG00000236107, ENSG00000236153, ENSG00000236200, ENSG00000236248, ENSG00000236255, ENSG00000236269,
ENSG00000236307, ENSG00000236318, ENSG00000236333, ENSG00000236347, ENSG00000236352, ENSG00000236514, ENSG00000236527, ENSG00000236591, ENSG00000236617, ENSG00000236658, ENSG00000236677, ENSG00000236698, ENSG00000236750, ENSG00000236751, ENSG00000236807, ENSG00000236816, ENSG00000236936, ENSG00000236963, ENSG00000237004, ENSG00000237021, ENSG00000237094, ENSG00000237126, ENSG00000237137, ENSG00000237166, ENSG00000237193,
ENSG00000237234, ENSG00000237259, ENSG00000237298, ENSG00000237301, ENSG00000237352, ENSG00000237380, ENSG00000237436, ENSG00000237493, ENSG00000237517, ENSG00000237525, ENSG00000237557, ENSG00000237590, ENSG00000237601, ENSG00000237609, ENSG00000237637, ENSG00000237655, ENSG00000237728, ENSG00000237753, ENSG00000237775, ENSG00000237797, ENSG00000237831, ENSG00000237854, ENSG00000237879, ENSG00000237887, ENSG00000237892,
ENSG00000237945, ENSG00000237980, ENSG00000237987, ENSG00000238018, ENSG00000238022, ENSG00000238045, ENSG00000238061, ENSG00000238092, ENSG00000238123, ENSG00000238164, ENSG00000238166, ENSG00000238221, ENSG00000238224, ENSG00000238266, ENSG00000238268, ENSG00000238287, ENSG00000238290, ENSG00000238344, ENSG00000239332, ENSG00000239523, ENSG00000239552, ENSG00000239556, ENSG00000239569, ENSG00000239614, ENSG00000239899,
ENSG00000239911, ENSG00000239944, ENSG00000239967, ENSG00000239969, ENSG00000239985, ENSG00000240006, ENSG00000240050, ENSG00000240063, ENSG00000240216, ENSG00000240338, ENSG00000240429, ENSG00000240463, ENSG00000240520, ENSG00000240579, ENSG00000240708, ENSG00000240759, ENSG00000240777, ENSG00000240790, ENSG00000240875, ENSG00000241098, ENSG00000241143, ENSG00000241146, ENSG00000241383, ENSG00000241416, ENSG00000241592,
ENSG00000241690, ENSG00000241907, ENSG00000241990, ENSG00000242073, ENSG00000242136, ENSG00000242147, ENSG00000242154, ENSG00000242162, ENSG00000242180, ENSG00000242242, ENSG00000242337, ENSG00000242759, ENSG00000242791, ENSG00000242797, ENSG00000242816, ENSG00000242849, ENSG00000242915, ENSG00000243024, ENSG00000243193, ENSG00000243243, ENSG00000243280, ENSG00000243402, ENSG00000243440, ENSG00000243479, ENSG00000243491,
ENSG00000243538, ENSG00000243583, ENSG00000243766, ENSG00000243832, ENSG00000243993, ENSG00000244036, ENSG00000244167, ENSG00000244213, ENSG00000244239, ENSG00000244286, ENSG00000244300, ENSG00000244479, ENSG00000244513, ENSG00000244541, ENSG00000244560, ENSG00000244619, ENSG00000244627, ENSG00000244649, ENSG00000244668, ENSG00000244879, ENSG00000245059, ENSG00000245112, ENSG00000245281, ENSG00000245322, ENSG00000245330,
ENSG00000245385, ENSG00000245468, ENSG00000245526, ENSG00000245552, ENSG00000245694, ENSG00000245750, ENSG00000245768, ENSG00000245904, ENSG00000245910, ENSG00000245958, ENSG00000246095, ENSG00000246250, ENSG00000246263, ENSG00000246323, ENSG00000246334, ENSG00000246560, ENSG00000246596, ENSG00000246877, ENSG00000246889, ENSG00000247199, ENSG00000247311, ENSG00000247317, ENSG00000247324, ENSG00000247373, ENSG00000247381,
ENSG00000247570, ENSG00000247699, ENSG00000247735, ENSG00000247844, ENSG00000248015, ENSG00000248092, ENSG00000248117, ENSG00000248121, ENSG00000248127, ENSG00000248128, ENSG00000248161, ENSG00000248222, ENSG00000248227, ENSG00000248235, ENSG00000248275, ENSG00000248278, ENSG00000248288, ENSG00000248334, ENSG00000248458, ENSG00000248503, ENSG00000248538, ENSG00000248552, ENSG00000248577, ENSG00000248587, ENSG00000248668,
ENSG00000248807, ENSG00000248821, ENSG00000248846, ENSG00000248903, ENSG00000248909, ENSG00000248925, ENSG00000248949, ENSG00000248986, ENSG00000248993, ENSG00000248996, ENSG00000249026, ENSG00000249049, ENSG00000249055, ENSG00000249057, ENSG00000249065, ENSG00000249069, ENSG00000249085, ENSG00000249112, ENSG00000249116, ENSG00000249129, ENSG00000249141, ENSG00000249157, ENSG00000249175, ENSG00000249209, ENSG00000249237,
ENSG00000249240, ENSG00000249249, ENSG00000249262, ENSG00000249312, ENSG00000249333, ENSG00000249407, ENSG00000249421, ENSG00000249494, ENSG00000249519, ENSG00000249540, ENSG00000249572, ENSG00000249590, ENSG00000249599, ENSG00000249623, ENSG00000249650, ENSG00000249661, ENSG00000249669, ENSG00000249673, ENSG00000249679, ENSG00000249738, ENSG00000249740, ENSG00000249741, ENSG00000249743, ENSG00000249755, ENSG00000249773,
ENSG00000249776, ENSG00000249786, ENSG00000249820, ENSG00000249881, ENSG00000249898, ENSG00000250091, ENSG00000250129, ENSG00000250159, ENSG00000250195, ENSG00000250222, ENSG00000250244, ENSG00000250247, ENSG00000250264, ENSG00000250299, ENSG00000250309, ENSG00000250330, ENSG00000250362, ENSG00000250400, ENSG00000250424, ENSG00000250448, ENSG00000250500, ENSG00000250622, ENSG00000250629, ENSG00000250634, ENSG00000250636,
ENSG00000250644, ENSG00000250645, ENSG00000250658, ENSG00000250666, ENSG00000250692, ENSG00000250727, ENSG00000250762, ENSG00000250770, ENSG00000250815, ENSG00000250900, ENSG00000250910, ENSG00000250938, ENSG00000251003, ENSG00000251011, ENSG00000251015, ENSG00000251079, ENSG00000251131, ENSG00000251151, ENSG00000251161, ENSG00000251215, ENSG00000251249, ENSG00000251279, ENSG00000251301, ENSG00000251309, ENSG00000251357,
ENSG00000251396, ENSG00000251405, ENSG00000251439, ENSG00000251535, ENSG00000251537, ENSG00000251569, ENSG00000251604, ENSG00000251670, ENSG00000251675, ENSG00000251802, ENSG00000251999, ENSG00000252139, ENSG00000252190, ENSG00000252211, ENSG00000252284, ENSG00000252409, ENSG00000252410, ENSG00000252868, ENSG00000253105, ENSG00000253111, ENSG00000253125, ENSG00000253133, ENSG00000253173, ENSG00000253180, ENSG00000253181,
ENSG00000253186, ENSG00000253217, ENSG00000253227, ENSG00000253237, ENSG00000253242, ENSG00000253244, ENSG00000253257, ENSG00000253266, ENSG00000253320, ENSG00000253330, ENSG00000253379, ENSG00000253380, ENSG00000253390, ENSG00000253395, ENSG00000253445, ENSG00000253455, ENSG00000253477, ENSG00000253481, ENSG00000253543, ENSG00000253549, ENSG00000253552, ENSG00000253553, ENSG00000253603, ENSG00000253605, ENSG00000253623,
ENSG00000253630, ENSG00000253631, ENSG00000253633, ENSG00000253653, ENSG00000253669, ENSG00000253677, ENSG00000253688, ENSG00000253695, ENSG00000253698, ENSG00000253702, ENSG00000253720, ENSG00000253771, ENSG00000253794, ENSG00000253819, ENSG00000253822, ENSG00000253823, ENSG00000253852, ENSG00000253874, ENSG00000253882, ENSG00000253912, ENSG00000253917, ENSG00000253940, ENSG00000253966, ENSG00000254010, ENSG00000254027,
ENSG00000254140, ENSG00000254170, ENSG00000254192, ENSG00000254223, ENSG00000254255, ENSG00000254265, ENSG00000254275, ENSG00000254286, ENSG00000254310, ENSG00000254314, ENSG00000254333, ENSG00000254363, ENSG00000254433, ENSG00000254450, ENSG00000254453, ENSG00000254483, ENSG00000254489, ENSG00000254552, ENSG00000254554, ENSG00000254610, ENSG00000254635, ENSG00000254638, ENSG00000254678, ENSG00000254692, ENSG00000254699,
ENSG00000254706, ENSG00000254708, ENSG00000254732, ENSG00000254762, ENSG00000254779, ENSG00000254791, ENSG00000254811, ENSG00000254842, ENSG00000254851, ENSG00000254854, ENSG00000254860, ENSG00000254892, ENSG00000254929, ENSG00000254979, ENSG00000255054, ENSG00000255093, ENSG00000255104, ENSG00000255121, ENSG00000255128, ENSG00000255136, ENSG00000255139, ENSG00000255144, ENSG00000255145, ENSG00000255159, ENSG00000255198,
ENSG00000255207, ENSG00000255234, ENSG00000255236, ENSG00000255254, ENSG00000255267, ENSG00000255270, ENSG00000255280, ENSG00000255292, ENSG00000255308, ENSG00000255339, ENSG00000255377, ENSG00000255400, ENSG00000255432, ENSG00000255439, ENSG00000255443, ENSG00000255465, ENSG00000255471, ENSG00000255507, ENSG00000255508, ENSG00000255513, ENSG00000255517, ENSG00000255533, ENSG00000255568, ENSG00000255581, ENSG00000255606,
ENSG00000255641, ENSG00000255663, ENSG00000255727, ENSG00000255730, ENSG00000255790, ENSG00000255835, ENSG00000255872, ENSG00000255916, ENSG00000255919, ENSG00000255921, ENSG00000255949, ENSG00000255958, ENSG00000255966, ENSG00000255968, ENSG00000255992, ENSG00000256004, ENSG00000256007, ENSG00000256028, ENSG00000256030, ENSG00000256083, ENSG00000256098, ENSG00000256100, ENSG00000256155, ENSG00000256164, ENSG00000256206,
ENSG00000256221, ENSG00000256237, ENSG00000256248, ENSG00000256283, ENSG00000256292, ENSG00000256346, ENSG00000256377, ENSG00000256407, ENSG00000256500, ENSG00000256514, ENSG00000256540, ENSG00000256591, ENSG00000256594, ENSG00000256627, ENSG00000256632, ENSG00000256640, ENSG00000256646, ENSG00000256717, ENSG00000256721, ENSG00000256725, ENSG00000256825, ENSG00000256843, ENSG00000256861, ENSG00000256925, ENSG00000256943,
ENSG00000256950, ENSG00000256966, ENSG00000256972, ENSG00000256982, ENSG00000256987, ENSG00000257052, ENSG00000257065, ENSG00000257097, ENSG00000257129, ENSG00000257135, ENSG00000257137, ENSG00000257155, ENSG00000257221, ENSG00000257252, ENSG00000257271, ENSG00000257303, ENSG00000257319, ENSG00000257327, ENSG00000257341, ENSG00000257345, ENSG00000257355, ENSG00000257379, ENSG00000257389, ENSG00000257402, ENSG00000257433,
ENSG00000257488, ENSG00000257497, ENSG00000257520, ENSG00000257531, ENSG00000257569, ENSG00000257582, ENSG00000257622, ENSG00000257624, ENSG00000257649, ENSG00000257718, ENSG00000257720, ENSG00000257725, ENSG00000257763, ENSG00000257767, ENSG00000257800, ENSG00000257808, ENSG00000257818, ENSG00000257830, ENSG00000257839, ENSG00000257896, ENSG00000257906, ENSG00000257912, ENSG00000257921, ENSG00000257953, ENSG00000257956,
ENSG00000258017, ENSG00000258048, ENSG00000258072, ENSG00000258077, ENSG00000258082, ENSG00000258086, ENSG00000258101, ENSG00000258159, ENSG00000258179, ENSG00000258186, ENSG00000258215, ENSG00000258253, ENSG00000258256, ENSG00000258311, ENSG00000258376, ENSG00000258380, ENSG00000258384, ENSG00000258404, ENSG00000258427, ENSG00000258446, ENSG00000258457, ENSG00000258461, ENSG00000258465, ENSG00000258503, ENSG00000258507,
ENSG00000258529, ENSG00000258531, ENSG00000258539, ENSG00000258552, ENSG00000258569, ENSG00000258611, ENSG00000258620, ENSG00000258623, ENSG00000258627, ENSG00000258633, ENSG00000258655, ENSG00000258658, ENSG00000258674, ENSG00000258675, ENSG00000258677, ENSG00000258689, ENSG00000258691, ENSG00000258711, ENSG00000258728, ENSG00000258741, ENSG00000258748, ENSG00000258754, ENSG00000258773, ENSG00000258774, ENSG00000258790,
ENSG00000258793, ENSG00000258851, ENSG00000258881, ENSG00000258892, ENSG00000258895, ENSG00000258915, ENSG00000258924, ENSG00000258941, ENSG00000258955, ENSG00000258957, ENSG00000258989, ENSG00000258993, ENSG00000258998, ENSG00000258999, ENSG00000259003, ENSG00000259023, ENSG00000259053, ENSG00000259054, ENSG00000259059, ENSG00000259060, ENSG00000259066, ENSG00000259068, ENSG00000259080, ENSG00000259084, ENSG00000259088,
ENSG00000259098, ENSG00000259115, ENSG00000259132, ENSG00000259160, ENSG00000259161, ENSG00000259164, ENSG00000259171, ENSG00000259215, ENSG00000259228, ENSG00000259235, ENSG00000259242, ENSG00000259251, ENSG00000259265, ENSG00000259269, ENSG00000259275, ENSG00000259285, ENSG00000259287, ENSG00000259288, ENSG00000259300, ENSG00000259316, ENSG00000259318, ENSG00000259319, ENSG00000259320, ENSG00000259342, ENSG00000259347,
ENSG00000259348, ENSG00000259349, ENSG00000259354, ENSG00000259363, ENSG00000259370, ENSG00000259372, ENSG00000259380, ENSG00000259404, ENSG00000259424, ENSG00000259433, ENSG00000259441, ENSG00000259467, ENSG00000259474, ENSG00000259475, ENSG00000259500, ENSG00000259521, ENSG00000259522, ENSG00000259557, ENSG00000259558, ENSG00000259564, ENSG00000259577, ENSG00000259579, ENSG00000259586, ENSG00000259595, ENSG00000259609,
ENSG00000259650, ENSG00000259676, ENSG00000259687, ENSG00000259700, ENSG00000259703, ENSG00000259712, ENSG00000259717, ENSG00000259723, ENSG00000259725, ENSG00000259753, ENSG00000259784, ENSG00000259788, ENSG00000259826, ENSG00000259827, ENSG00000259846, ENSG00000259863, ENSG00000259867, ENSG00000259869, ENSG00000259917, ENSG00000259943, ENSG00000259953, ENSG00000259984, ENSG00000260000, ENSG00000260018, ENSG00000260031,
ENSG00000260057, ENSG00000260093, ENSG00000260101, ENSG00000260148, ENSG00000260156, ENSG00000260170, ENSG00000260173, ENSG00000260209, ENSG00000260213, ENSG00000260219, ENSG00000260233, ENSG00000260249, ENSG00000260274, ENSG00000260281, ENSG00000260282, ENSG00000260285, ENSG00000260338, ENSG00000260342, ENSG00000260350, ENSG00000260352, ENSG00000260403, ENSG00000260404, ENSG00000260420, ENSG00000260430, ENSG00000260488,
ENSG00000260498, ENSG00000260519, ENSG00000260526, ENSG00000260537, ENSG00000260565, ENSG00000260572, ENSG00000260584, ENSG00000260608, ENSG00000260622, ENSG00000260641, ENSG00000260650, ENSG00000260657, ENSG00000260669, ENSG00000260702, ENSG00000260714, ENSG00000260729, ENSG00000260735, ENSG00000260742, ENSG00000260774, ENSG00000260778, ENSG00000260874, ENSG00000260910, ENSG00000260927, ENSG00000260944, ENSG00000261002,
ENSG00000261017, ENSG00000261029, ENSG00000261045, ENSG00000261067, ENSG00000261071, ENSG00000261130, ENSG00000261147, ENSG00000261215, ENSG00000261220, ENSG00000261226, ENSG00000261227, ENSG00000261348, ENSG00000261349, ENSG00000261416, ENSG00000261420, ENSG00000261423, ENSG00000261427, ENSG00000261429, ENSG00000261431, ENSG00000261439, ENSG00000261487, ENSG00000261514, ENSG00000261522, ENSG00000261553, ENSG00000261574,
ENSG00000261575, ENSG00000261595, ENSG00000261604, ENSG00000261635, ENSG00000261691, ENSG00000261717, ENSG00000261719, ENSG00000261727, ENSG00000261759, ENSG00000261793, ENSG00000261832, ENSG00000261884, ENSG00000261886, ENSG00000262000, ENSG00000262001, ENSG00000262067, ENSG00000262097, ENSG00000262099, ENSG00000262147, ENSG00000262470, ENSG00000262481, ENSG00000262495, ENSG00000262583, ENSG00000262633, ENSG00000262660,
ENSG00000262681, ENSG00000262691, ENSG00000262703, ENSG00000262708, ENSG00000262728, ENSG00000262810, ENSG00000262831, ENSG00000262879, ENSG00000262995, ENSG00000263017, ENSG00000263020, ENSG00000263063, ENSG00000263096, ENSG00000263146, ENSG00000263212, ENSG00000263252, ENSG00000263293, ENSG00000263312, ENSG00000263370, ENSG00000263620, ENSG00000263627, ENSG00000263648, ENSG00000263682, ENSG00000263809, ENSG00000263873,
ENSG00000263884, ENSG00000263917, ENSG00000263934, ENSG00000263958, ENSG00000264057, ENSG00000264289, ENSG00000264300, ENSG00000264345, ENSG00000264373, ENSG00000264435, ENSG00000264458, ENSG00000264488, ENSG00000264503, ENSG00000264538, ENSG00000264589, ENSG00000264668, ENSG00000264772, ENSG00000264845, ENSG00000264860, ENSG00000264914, ENSG00000264920, ENSG00000265028, ENSG00000265061, ENSG00000265179, ENSG00000265257,
ENSG00000265316, ENSG00000265451, ENSG00000265698, ENSG00000265758, ENSG00000265863, ENSG00000265888, ENSG00000265982, ENSG00000266036, ENSG00000266202, ENSG00000266296, ENSG00000266304, ENSG00000266306, ENSG00000266373, ENSG00000266441, ENSG00000266473, ENSG00000266501, ENSG00000266527, ENSG00000266604, ENSG00000266824, ENSG00000266844, ENSG00000266904, ENSG00000266910, ENSG00000266913, ENSG00000266929, ENSG00000266933,
ENSG00000266950, ENSG00000266955, ENSG00000266959, ENSG00000266969, ENSG00000266981, ENSG00000267001, ENSG00000267047, ENSG00000267059, ENSG00000267110, ENSG00000267121, ENSG00000267140, ENSG00000267147, ENSG00000267173, ENSG00000267174, ENSG00000267179, ENSG00000267228, ENSG00000267239, ENSG00000267261, ENSG00000267278, ENSG00000267280, ENSG00000267287, ENSG00000267299, ENSG00000267314, ENSG00000267321, ENSG00000267322,
ENSG00000267325, ENSG00000267332, ENSG00000267334, ENSG00000267375, ENSG00000267395, ENSG00000267396, ENSG00000267402, ENSG00000267416, ENSG00000267446, ENSG00000267452, ENSG00000267472, ENSG00000267475, ENSG00000267480, ENSG00000267517, ENSG00000267519, ENSG00000267526, ENSG00000267530, ENSG00000267532, ENSG00000267552, ENSG00000267582, ENSG00000267591, ENSG00000267594, ENSG00000267598, ENSG00000267604, ENSG00000267629,
ENSG00000267642, ENSG00000267653, ENSG00000267662, ENSG00000267676, ENSG00000267678, ENSG00000267692, ENSG00000267699, ENSG00000267716, ENSG00000267733, ENSG00000267737, ENSG00000267740, ENSG00000267750, ENSG00000267751, ENSG00000267760, ENSG00000267764, ENSG00000267778, ENSG00000267852, ENSG00000267905, ENSG00000267986, ENSG00000268015, ENSG00000268061, ENSG00000268133, ENSG00000268149, ENSG00000268186, ENSG00000268205,
ENSG00000268230, ENSG00000268279, ENSG00000268364, ENSG00000268400, ENSG00000268473, ENSG00000268643, ENSG00000268744, ENSG00000268750, ENSG00000268784, ENSG00000268790, ENSG00000268858, ENSG00000268869, ENSG00000268879, ENSG00000268892, ENSG00000269014, ENSG00000269019, ENSG00000269026, ENSG00000269038, ENSG00000269054, ENSG00000269139, ENSG00000269181, ENSG00000269303, ENSG00000269352, ENSG00000269388, ENSG00000269403,
ENSG00000269460, ENSG00000269476, ENSG00000269516, ENSG00000269533, ENSG00000269622, ENSG00000269646, ENSG00000269678, ENSG00000269859, ENSG00000269921, ENSG00000269945, ENSG00000269954, ENSG00000269961, ENSG00000270069, ENSG00000270084, ENSG00000270136, ENSG00000270269, ENSG00000270299, ENSG00000270313, ENSG00000270316, ENSG00000270321, ENSG00000270322, ENSG00000270330, ENSG00000270343, ENSG00000270344, ENSG00000270419,
ENSG00000270500, ENSG00000270504, ENSG00000270549, ENSG00000270562, ENSG00000270604, ENSG00000270607, ENSG00000270673, ENSG00000270705, ENSG00000270714, ENSG00000270761, ENSG00000270764, ENSG00000270775, ENSG00000270780, ENSG00000270798, ENSG00000270811, ENSG00000270842, ENSG00000270872, ENSG00000270876, ENSG00000270896, ENSG00000270954, ENSG00000270969, ENSG00000270977, ENSG00000270982, ENSG00000270996, ENSG00000271040,
ENSG00000271086, ENSG00000271099, ENSG00000271119, ENSG00000271180, ENSG00000271192, ENSG00000271200, ENSG00000271335, ENSG00000271361, ENSG00000271380, ENSG00000271395, ENSG00000271414, ENSG00000271430, ENSG00000271443, ENSG00000271474, ENSG00000271538, ENSG00000271576, ENSG00000271578, ENSG00000271631, ENSG00000271680, ENSG00000271714, ENSG00000271727, ENSG00000271741, ENSG00000271758, ENSG00000271779, ENSG00000271784,
ENSG00000271853, ENSG00000271855, ENSG00000271857, ENSG00000271888, ENSG00000271938, ENSG00000271949, ENSG00000271959, ENSG00000271980, ENSG00000271991, ENSG00000272057, ENSG00000272078, ENSG00000272086, ENSG00000272145, ENSG00000272146, ENSG00000272162, ENSG00000272170, ENSG00000272172, ENSG00000272192, ENSG00000272250, ENSG00000272259, ENSG00000272273, ENSG00000272274, ENSG00000272277, ENSG00000272282, ENSG00000272297,
ENSG00000272384, ENSG00000272410, ENSG00000272438, ENSG00000272446, ENSG00000272459, ENSG00000272508, ENSG00000272523, ENSG00000272524, ENSG00000272525, ENSG00000272556, ENSG00000272562, ENSG00000272617, ENSG00000272645, ENSG00000272647, ENSG00000272657, ENSG00000272662, ENSG00000272663, ENSG00000272677, ENSG00000272679, ENSG00000272692, ENSG00000272693, ENSG00000272694, ENSG00000272710, ENSG00000272721, ENSG00000272734,
ENSG00000272741, ENSG00000272752, ENSG00000272762, ENSG00000272822, ENSG00000272869, ENSG00000272888, ENSG00000272894, ENSG00000272896, ENSG00000272916, ENSG00000272921, ENSG00000272931, ENSG00000272933, ENSG00000272969, ENSG00000272980, ENSG00000272994, ENSG00000273004, ENSG00000273007, ENSG00000273015, ENSG00000273025, ENSG00000273046, ENSG00000273047, ENSG00000273049, ENSG00000273066, ENSG00000273084, ENSG00000273106,
ENSG00000273129, ENSG00000273154, ENSG00000273155, ENSG00000273167, ENSG00000273184, ENSG00000273189, ENSG00000273217, ENSG00000273269, ENSG00000273270, ENSG00000273272, ENSG00000273297, ENSG00000273299, ENSG00000273331, ENSG00000273340, ENSG00000273341, ENSG00000273345, ENSG00000273432, ENSG00000273472, ENSG00000273509, ENSG00000273512, ENSG00000273536, ENSG00000273537, ENSG00000273571, ENSG00000273596, ENSG00000273621,
ENSG00000273654, ENSG00000273674, ENSG00000273701, ENSG00000273720, ENSG00000273734, ENSG00000273784, ENSG00000273812, ENSG00000273908, ENSG00000273961, ENSG00000273998, ENSG00000274121, ENSG00000274259, ENSG00000274269, ENSG00000274310, ENSG00000274322, ENSG00000274396, ENSG00000274430, ENSG00000274500, ENSG00000274547, ENSG00000274605, ENSG00000274717, ENSG00000274755, ENSG00000274760, ENSG00000274798, ENSG00000274817,
ENSG00000274836, ENSG00000274855, ENSG00000274864, ENSG00000274874, ENSG00000274884, ENSG00000274922, ENSG00000274934, ENSG00000275038, ENSG00000275103, ENSG00000275161, ENSG00000275198, ENSG00000275201, ENSG00000275294, ENSG00000275372, ENSG00000275386, ENSG00000275395, ENSG00000275406, ENSG00000275419, ENSG00000275461, ENSG00000275559, ENSG00000275589, ENSG00000275630, ENSG00000275634, ENSG00000275645, ENSG00000275646,
ENSG00000275674, ENSG00000275688, ENSG00000275944, ENSG00000275948, ENSG00000276074, ENSG00000276089, ENSG00000276116, ENSG00000276141, ENSG00000276302, ENSG00000276413, ENSG00000276496, ENSG00000276528, ENSG00000276530, ENSG00000276538, ENSG00000276609, ENSG00000276673, ENSG00000276678, ENSG00000276680, ENSG00000276685, ENSG00000276718, ENSG00000276771, ENSG00000276784, ENSG00000276805, ENSG00000276972, ENSG00000276991
